Organism: Homo sapiens
Source: SynGO expert annotations, shown on human orthologs

Genes annotated directly (1):
- PLS3 (plastin 3): (Intact tissue, Genetic transformation, Electron Microscopy, Confocal, Electrophysiology) PMID 23263861

Synaptic term: structural constituent of presynaptic actin cytoskeleton
Identifier: GO:0098699
Parent terms: under structural constituent of presynapse
